# TG(22:0/20:2n6/18:4(6Z,9Z,12Z,15Z))

Organism: Homo sapiens
Source: Harmonizome dataset HMDB Metabolites of Enzymes
Set type: metabolite
Association: protein-metabolite associations by manual literature curation
Measurement: association by literature curation

Genes (34):
- APOA1 (apolipoprotein A1)
- APOA4 (apolipoprotein A4)
- APOA5 (apolipoprotein A5)
- APOB (apolipoprotein B)
- APOC3 (apolipoprotein C3)
- APOE (apolipoprotein E)
- CD36 (CD36 molecule (CD36 blood group))
- CEL (carboxyl ester lipase)
- CES1 (carboxylesterase 1)
- CETP (cholesteryl ester transfer protein)
- CPT1A (carnitine palmitoyltransferase 1A)
- CPT1B (carnitine palmitoyltransferase 1B)
- CPT2 (carnitine palmitoyltransferase 2)
- DGAT1 (diacylglycerol O-acyltransferase 1)
- DGAT2 (diacylglycerol O-acyltransferase 2)
- LIPA (lipase A, lysosomal acid type)
- LIPC (lipase C, hepatic type)
- LIPE (lipase E, hormone sensitive type)
- LIPF (lipase F, gastric type)
- LIPG (lipase G, endothelial type)
- LPL (lipoprotein lipase)
- MGLL (monoglyceride lipase)
- MOGAT1 (monoacylglycerol O-acyltransferase 1)
- MOGAT2 (monoacylglycerol O-acyltransferase 2)
- MOGAT3 (monoacylglycerol O-acyltransferase 3)
- MTTP (microsomal triglyceride transfer protein)
- P4HB (prolyl 4-hydroxylase subunit beta)
- PLB1 (phospholipase B1)
- PNLIP (pancreatic lipase)
- PNLIPRP1 (pancreatic lipase related protein 1)
- PNLIPRP2 (pancreatic lipase related protein 2 (gene/pseudogene))
- PNPLA3 (patatin like domain 3, 1-acylglycerol-3-phosphate O-acyltransferase)
- PNPLA4 (patatin like domain 4, phospholipase and triacylglycerol lipase)
- SLC27A1 (solute carrier family 27 member 1)

Link: http://www.hmdb.ca/metabolites/HMDB46700
